Pathway: T Cell Receptor Signaling Pathway
Species: Homo sapiens
Database: SMPDB, Enrichment Map gene sets
Identifier: SMP0066977

Genes (47):
- MAPK8 (mitogen-activated protein kinase 8)
- MAP3K1 (mitogen-activated protein kinase kinase kinase 1)
- FYN (FYN proto-oncogene, Src family tyrosine kinase)
- CALM1 (calmodulin 1)
- RAC1 (Rac family small GTPase 1)
- MAP2K4 (mitogen-activated protein kinase kinase 4)
- PPP3CA (protein phosphatase 3 catalytic subunit alpha)
- NFKBIA (NFKB inhibitor alpha)
- PRKCB (protein kinase C beta)
- PLCG1 (phospholipase C gamma 1)
- ELK1 (ETS transcription factor ELK1)
- LAT (linker for activation of T cells)
- CD247 (CD247 molecule)
- CALM2 (calmodulin 2)
- LCK (LCK proto-oncogene, Src family tyrosine kinase)
- RAF1 (Raf-1 proto-oncogene, serine/threonine kinase)
- CD3G (CD3 gamma subunit of T-cell receptor complex)
- CALM3 (calmodulin 3)
- TRBC1 (T cell receptor beta constant 1)
- CD3D (CD3 delta subunit of T-cell receptor complex)
- NFATC2 (nuclear factor of activated T cells 2)
- CD3E (CD3 epsilon subunit of T-cell receptor complex)
- ZAP70 (zeta chain of T cell receptor associated protein kinase 70)
- PPP3CB (protein phosphatase 3 catalytic subunit beta)
- PIK3CG (phosphatidylinositol-4,5-bisphosphate 3-kinase catalytic subunit gamma)
- RELA (RELA proto-oncogene, NF-kB subunit)
- TRAC (T cell receptor alpha constant)
- NFATC3 (nuclear factor of activated T cells 3)
- RASGRP1 (RAS guanyl releasing protein 1)
- MAP2K1 (mitogen-activated protein kinase kinase 1)
- NFATC4 (nuclear factor of activated T cells 4)
- GRB2 (growth factor receptor bound protein 2)
- FOS (Fos proto-oncogene, AP-1 transcription factor subunit)
- JUN (Jun proto-oncogene, AP-1 transcription factor subunit)
- SHC1 (SHC adaptor protein 1)
- NFKB1 (nuclear factor kappa B subunit 1)
- PIK3R1 (phosphoinositide-3-kinase regulatory subunit 1)
- PIK3CA (phosphatidylinositol-4,5-bisphosphate 3-kinase catalytic subunit alpha)
- MAPK3 (mitogen-activated protein kinase 3)
- UBC (ubiquitin C)
- HRAS (HRas proto-oncogene, GTPase)
- PTPN7 (protein tyrosine phosphatase non-receptor type 7)
- VAV1 (vav guanine nucleotide exchange factor 1)
- PPP3CC (protein phosphatase 3 catalytic subunit gamma)
- NFATC1 (nuclear factor of activated T cells 1)
- PRKCA (protein kinase C alpha)
- SOS1 (SOS Ras/Rac guanine nucleotide exchange factor 1)
